Organism: Homo sapiens
Source: Harmonizome dataset Pathway Commons Protein-Protein Interactions
Set type: interacting protein
Association: protein-protein associations from low-throughput or high-throughput protein-protein interaction data
Measurement: association by data aggregation

Genes (4):
TAF1, MAX, E2F1, MYC

Set: SLC39A8
solute carrier family 39 (zinc transporter), member 8. This gene encodes a member of the SLC39 family of solute-carrier genes, which show structural characteristics of zinc transporters. The encoded protein is glycosylated and found in the plasma membrane and mitochondria, and functions in the cellular import of zinc at the onset of inflammation. It is also thought to be the primary transporter of the toxic cation cadmium, which is found in cigarette smoke. Multiple transcript variants encoding different isoforms have been found for this gene. Additional alternatively spliced transcript variants of this gene have been described, but their full-length nature is not known. [provided by RefSeq, Oct 2008] (NCBI Entrez Gene Database, 64116)
Link: http://www.ncbi.nlm.nih.gov/gene/64116
